GO term: ribosome assembly
Species: Escherichia coli K-12
Database: Gene Ontology annotations
Description: The aggregation, arrangement and bonding together of the mature ribosome and of its subunits.
Identifier: GO:0042255
Parent terms: is a membraneless organelle assembly; part of ribosome biogenesis
Child terms with annotated genes: ribosomal large subunit assembly (31); ribosomal small subunit assembly (19); cytosolic ribosome assembly (3)
Aspect: biological process
Evidence codes: IEA electronic annotation; IGI genetic interaction; IMP mutant phenotype

Genes annotated directly (6):
- deaD (ATP-dependent RNA helicase DeaD): involved in, IEA
- yggL (putative ribosome assembly factor YggL): acts upstream of or within, IMP PMID:32813020
- rplV (50S ribosomal subunit protein L22): involved in, IMP PMID:13130133
- rhlE (ATP-dependent RNA helicase RhlE): acts upstream of or within, IGI with deaD, srmB PMID:18083833 | involved in, IEA
- obgE (GTPase ObgE): involved in, IMP PMID:16980477
- rplD (50S ribosomal subunit protein L4): involved in, IMP PMID:13130133

Further genes annotated to more specific terms (46):
bipA, dbpA, der, era, rimM, rimP, rlmE, rluD, rplA, rplB, rplC, rplE, rplF, rplK, rplP, rplQ, rplS, rplT, rplW, rplX, rplY, rpmA, rpmB, rpmC, rpmD,
rpmF, rpmG, rpsA, rpsB, rpsC, rpsD, rpsE, rpsG, rpsH, rpsN, rpsO, rpsP, rpsQ, rpsT, rpsU, rsfS, rsgA, rsmA, srmB, yhbY, yjgA
